Organism: Mus musculus
Source: Alliance of Genome Resources disease annotations
Evidence codes: IEA electronic annotation

Associated genes (30):
- Adrb2 (adrenergic receptor, beta 2): implicated via orthology, IEA based on ADRB2 (Hsa)
- Ctnna3 (catenin alpha 3): implicated via orthology, IEA based on CTNNA3 (Hsa)
- Cyp27b1 (cytochrome P450, family 27, subfamily b, polypeptide 1): implicated via orthology, IEA based on CYP27B1 (Hsa)
- Dennd1b (DENN domain containing 1B): implicated via orthology, IEA based on DENND1B (Hsa)
- Edn1 (endothelin 1): marker via orthology, IEA based on EDN1 (Hsa)
- Gc (vitamin D binding protein): marker via orthology, IEA based on GC (Hsa)
- Glcci1 (glucocorticoid induced transcript 1): implicated via orthology, IEA based on GLCCI1 (Hsa)
- Hlx (H2.0-like homeobox): implicated via orthology, IEA based on HLX (Hsa)
- Ikzf3 (IKAROS family zinc finger 3): implicated via orthology, IEA based on IKZF3 (Hsa)
- Il17a (interleukin 17A): implicated via orthology, IEA based on IL17A (Hsa)
- Il17f (interleukin 17F): implicated via orthology, IEA based on IL17F (Hsa)
- Nfkbia (nuclear factor of kappa light polypeptide gene enhancer in B cells inhibitor, alpha): implicated via orthology, IEA based on NFKBIA (Hsa)
- Npsr1 (neuropeptide S receptor 1): implicated via orthology, IEA based on NPSR1 (Hsa)
- Ormdl3 (ORM1-like 3 (S. cerevisiae)): implicated via orthology, IEA based on ORMDL3 (Hsa)
- Phf11 (PHD finger protein 11): implicated via orthology, IEA based on PHF11 (Hsa)
- Phf11a (PHD finger protein 11A): implicated via orthology, IEA based on PHF11 (Hsa)
- Phf11b (PHD finger protein 11B): implicated via orthology, IEA based on PHF11 (Hsa)
- Phf11c (PHD finger protein 11C): implicated via orthology, IEA based on PHF11 (Hsa)
- Phf11d (PHD finger protein 11D): implicated via orthology, IEA based on PHF11 (Hsa)
- Ppia (peptidylprolyl isomerase A): marker via orthology, IEA based on PPIA (Hsa)
- Rcbtb1 (regulator of chromosome condensation (RCC1) and BTB (POZ) domain containing protein 1): implicated via orthology, IEA based on RCBTB1 (Hsa)
- Rora (RAR-related orphan receptor alpha): implicated via orthology, IEA based on RORA (Hsa)
- Sema3d (sema domain, immunoglobulin domain (Ig), short basic domain, secreted, (semaphorin) 3D): implicated via orthology, IEA based on SEMA3D (Hsa)
- Spink5 (serine peptidase inhibitor, Kazal type 5): implicated via orthology, IEA based on SPINK5 (Hsa)
- Stip1 (stress-induced phosphoprotein 1): implicated via orthology, IEA based on STIP1 (Hsa)
- Tbx21 (T-box 21): implicated via orthology, IEA based on TBX21 (Hsa)
- Timd4 (T cell immunoglobulin and mucin domain containing 4): implicated via orthology, IEA based on TIMD4 (Hsa)
- Trpa1 (transient receptor potential cation channel, subfamily A, member 1): implicated via orthology, IEA based on TRPA1 (Hsa)
- Vdr (vitamin D (1,25-dihydroxyvitamin D3) receptor): marker via orthology, IEA based on VDR (Hsa)
- Zpbp2 (zona pellucida binding protein 2): implicated via orthology, IEA based on ZPBP2 (Hsa)

Disease: childhood-onset asthma
A chronic asthma that is characterized by first presentation in early childhood.
Identifier: DOID:0080815
Synonyms: childhood asthma
Parent terms: is a chronic asthma
